# Tubular cell, Urine

Organism: Homo sapiens
Source: CellMarker 2.0
Tissue: Urine
Condition: normal

Marker genes (2):
- SLC22A6 (solute carrier family 22 member 6): experiment (PMID 33420958)
- ATP1A1 (ATPase Na+/K+ transporting subunit alpha 1): experiment (PMID 33420958)

Papers: Alginate oligosaccharides improve germ cell development and testicular microenvironment to rescue busulfan disrupted spermatogenesis. Protein & cell 2021 (PMID 33420958)
